# Anti-BP230 antibody positivity

Organism: Homo sapiens
Source: Human Phenotype Ontology gene annotations

The presence of autoantibodies (immunoglobulins) in the serum that react against BP230.

Genes with this phenotype in their diseases (2):
- HLA-DQB1 (major histocompatibility complex, class II, DQ beta 1): Bullous pemphigoid (ORPHA:703, frequent)
- HLA-DRB1 (major histocompatibility complex, class II, DR beta 1): Bullous pemphigoid (ORPHA:703, frequent)

Identifier: HP:4000019
Parent terms: is a Autoimmune antibody positivity
